Organism: Arabidopsis thaliana
Source: Gene Ontology annotations
Aspect: biological process
Evidence codes: IEA electronic annotation

Genes annotated directly (2):
- AT3G20650 (mRNA capping enzyme family protein): involved in, IEA
- AT3G52210 (S-adenosyl-L-methionine-dependent methyltransferases superfamily protein): involved in, IEA

GO term: RNA 5'-cap (guanine-N7)-methylation
The process whereby a guanine in 5-cap is methylated at the N7 position of guanine.
Identifier: GO:0106005
Parent terms: is a RNA (guanine-N7)-methylation; part of 7-methylguanosine RNA capping
